Organism: Mus musculus
Source: Alliance of Genome Resources disease annotations
Evidence codes: IEA electronic annotation

Associated genes (1):
- Tnfrsf13b (tumor necrosis factor receptor superfamily, member 13b): implicated via orthology, IEA based on TNFRSF13B (Hsa)

Disease: common variable immunodeficiency 2
A common variable immunodeficiency that has material basis in heterozygous, homozygous, or compound heterozygous mutation in the TNFRSF13B gene, which encodes the transmembrane activator and CAML interactor (TACI), on chromosome 17p11.2.
Identifier: DOID:0081145
Synonyms: antibody deficiency due to TACI defect; CVID2; HYPOGAMMAGLOBULINEMIA DUE TO TACI DEFICIENCY
Parent terms: is a autosomal dominant disease; is a autosomal recessive disease; is a common variable immunodeficiency
